JJN3
Homo sapiens, Enrichr library ARCHS4 Cell-lines

Set type: genes most highly and specifically expressed in a cell line or tissue across uniformly processed public RNA-seq samples
Resource: http://amp.pharm.mssm.edu/archs4

Genes (2395):
FAT4, HS6ST2, MYO18B, H2BC18, MIB1, DDIAS, EDDM3B, CXCR2P1, PSMB9, TGS1, RHOH, TBC1D28, SLC9A9, RPL36AP15, BIK, TOP3A, IRGM, TRPV2, KLRB1, SPDYE22P, WNT10B, RINL, RPS17P13, FAM32BP, SLC39A8,
RNF19A, H2AC8, MYF6, COX6CP10, TRGV3, LENEP, FAM24A, DNAH9, ZNF416, CPNE4, LIMD2, RBBP8, TBC1D3C, PLK4, ANKRD61, CBFB, MYBPC2, BEND6, ALX3, CDC42EP3P1, TSPOAP1, ARID5A, ARRDC3, IFNW1, ZNF141,
ZNF878, MYADML, ZBTB44, MCIDAS, SMIM18, KCTD9P5, SUZ12, CLIC1, ANGPTL7, HNRNPMP1, CIMAP1A, ZNF443, MTCL1, SEPTIN14P4, BTLA, BAG2, ART2P, IL21, EDDM3CP, STK4, BACH1, SHISA3, FIGNL1, VPS4B, HMGB1P23,
ZNF696, EIF4EBP1P1, MBD2, TBX15, KMT2A, HTR2B, ASXL3, FAM27B, POGLUT2P1, FNTA, PGK2, FAM111A, KCNH4, KBTBD8, PFN1P3, HDX, RRAGD, F13A1, ATAD2, IMPDH1P6, TIGIT, B3GALT2, IFI16, FLRT1, GJA1,
POLRMTP1, NAMPTP1, GSDMD, RASA4DP, RPS12P31, NLGN1, CXXC1, CCDC73, CORO1A, KRT18P34, PROB1, FCF1P8, GPBAR1, ABCE1, POLHP1, CBX3P2, AHRR, MYOM2, TRAF3IP3, RPSAP13, ZNF577, BMF, TBC1D27P, PRKD3, TCN2,
KCNQ5, H2BW2, ITGB7, ST3GAL6, MCTS2, HLA-DRB5, OXR1, GYG1, ACSL5, SLC6A3, SUPT4H1P1, RAD51AP1P1, PDE7A, OR2AE1, BHLHE22, ARHGAP25, FAM204BP, ZNF568, SMAD1, GPR88, HDAC9, CENPU, OTULIN, SLC25A15P5, FLACC1,
ZNF543, PRDX2P3, LRRC37A15P, LTF, MAPRE1P1, H2AZP1, IZUMO4, SRGN, H2AC12, SYNM, RCC2P6, P2RY10, EIF3EP1, H4C4, ATP5MFP1, GGT4P, RFT1, CTSO, TRAM1L1, TAF9P3, TAS2R63P, CPLX4, SETP5, GLMN, CASP6,
WNT1, CCNE1, LAPTM5, COLGALT2, TMEM126A, ANKRD19P, CYTL1, PRR13P3, CD300A, H3C2, VAV1, CTBP2P8, USP1, HS3ST2, SYBU, DPY19L2P5, PPP1R26P1, DDN, RPS3P2, SPCS3, GFI1, VSX1, NOTCH2, NBPF5P, IGLC1,
COMMD5, TRDC, NELFE, CACNA1E, SLC35E2A, PARD6A, TRGV2, LY75, FANCD2OS, OSTCP6, RPL29P14, RPS10P5, FZD3, DBF4P1, ZBTB45P1, CLDN20, FDXACB1, RFTN1, SLC10A5, NDUFA3P3, GPR150, PYDC2, ACD, TAS1R3, PKIA,
CSMD3, ERMN, SLC16A14, MTRR, HLA-DRB6, MRPS36P4, GALNTL6, DLL4, RTN4RL1, PARP4P3, S100PBP, DNAJA1P6, POLR2K, MSANTD4, SUSD5, NDUFAF4P4, RPEP4, DPY19L1, HIPK1, OVOL3, CARD17P, RPL23AP86, PLLP, TIPE2, ATM,
HBD, RPL18AP2, SMIM5, EIF4A2, ANKRD23, BTF3P12, SP3P, THAP12P7, NBPF13P, CCNE2, RGS9BP, LRP1B, UBE2CP2, TDO2, TG, RPL21P4, DDX28, ATP6V1G1P6, POM121L14P, L3MBTL4, FTH1P22, GPR18, SS18L2, PLEK, TAF4B,
KLHL28, SLBP, HSBP1P1, RWDD4P1, ZNF285, NDUFB4P1, NBPF22P, RO60, ZNF583, VHLL, QRSL1P3, ELK4, GPR146, GLYATL1B, NAAA, ANKRD30BP3, ZNF969P, HLA-DQB1, RPL7P42, ESCO2, MACC1, MTMR8, GCSHP4, SKA1, CD69,
ZNF547, OR52W1, CBX6, FLI1, CCR2, SH3RF3, GUCY1B1, ZNF845, RPS4XP17, BRCA1, ADPRH, GLIS1, RPL30P13, IL6ST, ADCY8, CCDC197, DBF4, MBP, PCBP2P1, USP38, MAGEA12, GMFG, COL6A1, FAM217A, CLEC7A,
EVI2B, ARMC1, VN1R96P, B2M, RPL19P11, RPL23AP17, GJB2, H2AC15, RPL18P10, HMGN1P2, NBPF4, GPR21, ZNF233, IL26, TLR4, RPL23AP67, OXCT2, NLRP6, GUSBP5, H2AC18, ENO1P3, MARCKSL1P1, OR2C3, CENPQ, PMS2P10,
SIDT1, HSD17B12, FOXN2, GALNT14, H4C9, NRXN1, MCM10, TGFBR3L, MCM4, DEFB122, RPL35AP32, LRRN4, GNG5P3, PLXNC1, ROBO2, SLC22A16, RPL23AP90, USP29, CLK3P2, HAUS1, YY1P1, RAPGEF5, SYNCRIP, POP1, ATR,
DAOA, HMGN2P35, EYA1, KLRA1P, H2BC13, ENPP6, BTN3A1, ABCF2P2, FTLP8, GPR63, RPL7L1P3, CD160, FBXL7, OR11M1P, LAMP5, EGLN3P1, PLEKHO1, RASAL3, RGS6, KCNIP4, RGS14, RPSAP41, ENKD1, UNC5D, CDRT15P1,
ZAR1L, H4C5, TEX14, BNIP3P13, MEOX2, LRRC37A4P, SEMA3E, SDR42E1, GLDC, TRIM75, TERB2, HMGB1P19, ZKSCAN8P2, CCNF, TMEM121, CCNO, OR7E100P, CERKL, SPIB, OSGIN2, HLA-DRB1, BANF1P4, ACTL10, TMSB15B, ATP5MGP6,
ANKRD30BL, CAMK4, AGO2, UTS2R, SCNM1, JSRP1, ETF1P2, SLC4A4, CNTN5, PYCR3, AGAP7P, ZNF525, BLOC1S5-TXNDC5, RPS2P39, ZNF235, CHEK1, STAT4, MAP4K1, DUTP7, NDUFB5P1, POU5F2, NLRP11, NDUFB8P2, HCLS1, CTRL,
CHODL, ELAC1, PWP2, H3C11, F2R, GLYATL1, CYP2D8P, TPST2P1, MRPS6P2, COX4I1P2, CCR1, HSH2D, UBR5, ZMYND19P1, ASTE1, MAPK6P3, NMNAT1P1, BOP1, WDR88, UBE2V2P3, XCR1, RPL31P47, KIAA1549L, RPL39P38, EIF4EBP2P2,
TAGLN2P1, NECTIN3, MDN1, MTND1P9, IL15RA, BMI1, NPTX1, BMP6, ADAM28, ABT1P1, IFIH1, H2AC16, H4C16, SCML4, IL9RP4, GUCY1A1, DSCC1, MOXD1, CIDEB, FGL2, ABCD2, RUFY3, ZNF808, NDUFA9P1, H2AC17,
EIF4E2P1, MTCO2P15, BPIFB5P, ICAM3, CCT3, IGHA1, PHB1P6, DOK2, TBCCD1, DNM1P47, ZNF814, BCHE, ARGFXP1, PRSS21, LTV1P1, ZGRF1, KCNS1, SKAP1, MRPS10P2, TAF2, STMN4, H4C7, FCHO1, CLEC1B, HYCC2,
H2BC5, CASP1P2, STX8P1, PINX1, MYOC, IL21R, SLC25A53, LILRB4, ACKR2, GPR79P, RGL4, COL4A3, ZNF799, MESP2, NDC80, GLRA1, NUGGC, PALD1, LAIR1, UTP23, PABPC1P1, RPS12P20, TIMM8B, TENT4B, GAPDHP47,
CDC42P1, PAXIP1, MZB1, SNRPGP18, ZNF85, ZNF229, WNT5B, PEX2, MSRA, OXCT1, EDEM3, PTGR3, KARS1P1, NFE2L3, TMA16P2, SMCO4, BNIP3P42, PTPN13, VN2R10P, RPS24P16, TMX3, TNFSF10, CYCSP4, CSAG3, CCN4,
CSKMT, INTS8, CCL5, FCF1P5, SEBOX, GNAI2P2, KCNK13, RBPMS2P1, FAM174B, SAMD9L, ZNF615, LARP4P, CMAHP, RPL23AP30, TUBG1P, SP4, CRYGS, CENPCP1, BMS1P9, AGMO, TBC1D29P, RRH, UBL5P4, RFKP1, H2BC8,
ZNF101, ANKRD30A, MTCO2P29, MFSD1P1, MTERF3, IMMP1LP3, AGGF1P3, SOD1P3, SACS, PLCG2, SNX18P1Y, ENPP7, GLT1D1, ZNF829, ANKRD27, LRRC38, CCDC144A, CES4A, ARK2C, ZNF602P, BHLHA15, TCAF2P1, ATPSCKMT, ZNF29P, TMEM132C,
CHRNG, PDE12, GALNT3, PNLDC1, CYRIB, PAICSP1, CRISP2, SNX18P7, OR8S1, ATP1B1P1, PLA2G4A, TNFRSF17, ADRB2, RHOQP1, EMB, LPXN, JCHAIN, P2RY8, MCM3, GPAT3, TACC1P1, FAM9C, SYNE3, MRPS18AP1, IQCF2,
TIMD4, SLC25A19, NPAT, IGLL5, CLEC1A, OR7E21P, GCSAM, CHRNA3, CLIC2, IL27RA, H1-3, HMGN1P7, LINGO3, DDIT4L, G3BP2, ST8SIA4, DUTP1, RGS1, IL10, MTCO3P15, UBE2F-SCLY, GPS2P2, TMPPE, RGPD3, ABCC13,
PRMT1P1, RAB39B, GRIN2A, TMEM64, DISP3, RIMBP3C, BNIP3P24, LAX1, CDYL2, MRPS31P2, POLD3, WNT10A, RPS7P15, PLET1, TCF19, TACC1, ZNF75A, CC2D2B, RTN4RL2, TSNAX-DISC1, RHEBL1, CXCR4, FBXO43, TP63, KLHL11,
ERLN, ZNF354C, RIMBP3B, PIGCP2, MAP10, MEIG1, APOL1, CPNE3, CRYBB1, COX6CP14, POLK, CCDC88B, ELOCP31, KCTD4, NRROS, GPR68, FANCD2P2, ICOS, GPR174, CCND2, GCDH, ST3GAL1, RPS4XP19, ABRA, EGFEM1P,
USF1P1, IGKC, CBX5P1, FTLP6, IGHGP, HIC1, TAS2R30, DUX4L46, SLC68A2P, H2BC12, GRM1, RPS27AP3, GGNBP1, TAPBPL, NLRC5, GABRG1, MAGEA3, NTAN1P2, MAGEA2B, UNGP3, TMC8, TNFAIP8, RGS9, ZNF773, BCL2,
MED28P1, MTRF1LP1, RLIMP1, STON2, APPL1, BCRP8, RPS4XP10, HSPE1P27, SUMO2P14, POU4F1, ITGAL, B3GALNT1P1, SNRPCP4, IL7, CYLD, ARL4C, PPP1R1AP1, NAGS, SLC7A5P1, RAD54L2, DOCK10, ANKRD49, MYB, DGKE, MRPL57P3,
IGLV5-52, ADAR, BMS1P10, SNRPCP19, WDR17, AMPD1, CHCHD7, UBE4A, TAS2R42, CLEC2B, FBXW4P1, H1-4, BRI3BPP1, ATP5F1A, RPS16P5, TNFRSF8, TPM3P6, NPM1P9, NUDT21, TINAG, SHLD2P2, FCGBP, HLA-DQA1, ZNF671, GPRIN3,
TTC22, NSD3, FCF1P1, ADAMTS17, ZNF582, TAC4, LHX8, ZNF724, NAPRT, RPL12P1, EXO5, NDUFAB1P1, MTDH, TUBB8P1, BAG4, ITM2A, SNAI3, VDAC1P4, SPDYE18, RHPN1, ALKAL2, ANKRD22, DNAJA4, RPL23AP53, SIKE1,
JAKMIP2, BCL11A, CTSS, MCCD1, MFNG, HIKESHI, RUFY4, ADAM23, POLR2CP1, PRDX3P4, MTATP6P15, SELPLG, ZNF569, ZIK1P1, ZNF883, THEMIS, SPOCK3, GVINP1, TRGV5P, H3P26, GZMB, HLA-DRA, INKA1, CCL4L2, PXDNL,
RBPMSLP, ELOA3P, NUFIP2, ALOX12P1, KCNJ13, ALDH8A1, MTCO3P21, RNMT, IGSF10, HLA-G, NRSN1, ZNF772, FRG2, SMARCE1P1, ZNF221, CHSY3, OR5K2, NUDT11, IFI30, TMED6, RPS6P2, ANKRD29, HLA-DRB3, RBBP4P2, CCL4,
HLA-B, OR2X1P, CEACAM21, LIMD1, DNAAF11P1, SLC25A24P2, HYLS1, NIFKP9, HSPA8P3, BATF, THAP11, EEF1A1P39, C1orf146, TRIM60P18, CD70, TMEM238, KDSR, RELT, AKNA, IRF4, IGHG2, APOBEC4, ZNF461, ZNF460, TRIM51,
CCT5P1, CD247, BNIP3P29, CYCSP38, LRRN1, SNX32, RPL7AP2, ASPHD2, ADAM5, ARHGEF12, ACOXL, NKX3-2, COL10A1, NUPR2, RNLS, PPP1R2P1, NIPA2P4, KATNBL1P3, SLC16A1, EEF1DP7, EDNRB, CYCSP29, PSMA8, MGAT3, ANKRD33B,
ANKDD1B, GSTA8P, RPS2P44, RPL17P40, RECQL4, POM121L9P, LSMEM2, CD48, BTBD18, FRMD8, ZNF675, ARB2BP, PHB1P2, HYCC1, CCL3, AHR, ASPN, HAUS1P1, B3GALNT1, ZNF484, DLL3, NEU3, METTL21C, IL17RB, H4C11,
AIM2, LRTM3, RPL7P25, ANO5, ZIC4, METTL15P1, LTN1, AJAP1, KBTBD3, DUSP5, TMEM70, DUSP2, BNIP3P5, AMIGO3, HLA-DPB1, KCTD9P4, NARS1, ATP2A3, POU5F1B, SLC25A1P5, CHRNA5, CCDC69, NFKBIE, MACROD2, RPL7P4,
PRKDC, NAP1L4P1, TENM3, FNDC7, LMBRD2, IL12RB1, PLEKHA3P1, ACTG1P3, GCNT7, PARP10, TAGAP, HSPE1P13, MEI4, TBL1XR1, BIRC3, EIF4A1P11, CNTNAP4, HLA-Z, RPL23AP23, CASP4, TAS2R43, RGPD2, RPL35AP30, FABP5P7, GPR22,
BSNDP2, UNC13C, UBE2D3P3, CHRNE, HUS1B, PSMB8, CA10, SYTL3, KCNN3, HIGD1AP16, CXCR3, LCT, WDR7, COX7BP1, RIBC2, SLC25A20P1, SLC49A3, APOC4, RPL13P4, ACP4, SUB1P4, PF4V1, RAD17P2, NECAB1, EFNB2,
SEPTIN7P1, HIGD1AP18, HSPH1, RPL27P12, R3HDM2P1, GAPDHP49, RNF148, RPL35AP23, POU5F1P4, ZNF530, S1PR4, RPL29P23, SRP72P2, DUTP2, PM20D1, COL4A4, TMEM14EP, ZSWIM3, TNFAIP3, MAGEA6, BNIP3P8, MTND4P23, TSEN15P2, CEP295NL, CLIC5,
H3C15, UBA52P6, CRLF3, GPR15, CSAG1, HTR1DP1, COMMD3, RGL1, H2AC20, FAS, LAP3P1, ZNF490, GALNT13, HSPE1P25, RPLP1P13, GXYLT1P5, DDX18P5, TAS2R46, ANKRD30BP2, GAS2, MIA, MMP9, H2AZP4, MTND4P15, HELLS,
KCNV2, ACRV1, RIMBP2, TNFRSF18, CUZD1, RIMBP3, BTF3P6, RIC3, OR5B2, STARD6, ATRNL1, PON1, DCAF4L1, ITM2C, OR7E41P, PARP14, IL32, HSPA13, CBLN2, PSMD10P1, MRPS36P2, NKD2, ZIC1, H3C7, PRODH,
PTPN7, CASP3, PUS3, ADAM18, PIGY, RAC2, WFDC3, FDX1P2, MCM2, POLR3KP2, NUP58, GCNT1P3, RRAD, SEPTIN14P12, CGREF1, CST7, NPL, CLECL1, KIT, RRM2P2, RCC2P4, RRN3P1, ZPBP2, ACTR3C, TNFRSF14,
PMS2P11, IGHA2, RPL7AP65, SGPP2, LLPHP2, USP37, IKZF1, H3C14, TESC, RNF113B, GDNF, GPRASP3P1, SLC16A10, CXCL6, DDTP1, COL24A1, RPL36AP48, IKZF3, H2AC11, ASB2, ZNF511-PRAP1, SETP17, NMD3P1, INSIG1, CRHR2,
SLAMF7, ZNF736, HASPIN, ASB14, SFRP2, ENAM, TAS2R64P, NUP50, HLA-U, CHSY1, SULF1, ATP6V1C1, EIF3FP1, RHOXF1P3, VN1R80P, IGHG3, STK17B, SLC1A4, NPW, NAMPT, CLPTM1L, GNG13, FSHR, TIAM1, AMZ2P2,
FASTKD3, ARHGAP10, ETNPPL, RELB, DUXB, ENPP7P13, FCRL5, IL17F, NCOR1P1, RDH10, DENND2D, ADAM8, ACKR5, TIMM9P2, ZNF790, FGD3, ETF1P1, IRF5, SSR1, PPIHP1, ZBP1, MARK2P8, ABCF2, POU3F2, FNDC9,
PLD4, SEMA6D, TRBV8-2, NCAPD2P1, INPP5D, HENMT1, APOL3, HCG4P7, BMP8A, GAPDHP60, KRT26, ANKRD34A, JADE1, CDCA4P4, LSM3P2, DCAF13, LMAN1, OTUB2, OSTCP8, FAM184B, GPRC5D, UCMA, MROH1, AVPR2, SULT1C5P,
PDZD9, NDUFB1P1, EEF1A1P20, INTS5, ENPP7P1, NLRC3, MAF, VN1R81P, CFH, ZCCHC18, ZNF570, HSPD1P11, TBCAP3, HBB, PTP4A1P3, RPL26P35, ARHGDIB, TAP1, CEP295, GRIN3A, RAD54B, CECR2, FANCF, WDR90, TMEM106B,
TREX1, H1-5, UBE2CP1, ATP5MFP6, EIF4EBP3, AASDHPPT, RNY4P13, PRELID1P3, SH2B2, WFDC12, HMGB1P7, BPIFB9P, DHX15, MTND2P26, NNT, FGF9, NLRP1, PLGLB2, PARM1, LILRB3, MAGEB6, KCNA2, OMG, DND1P1, CYP2T1P,
YWHAG, IFNL1, RNASEL, QRFPR, RPL38P4, TGIF2P1, GAPDHP14, MTND5P25, KRT19P2, CNGB3, TCAM1P, OR7E59P, ARNT, CLEC2D, CASP5, CTXN3, RPS20P15, PFN1P4, CD6, GEN1, DNAJC19P6, OR55B1P, RPL35AP26, COPZ2, KRT18P5,
FABP5, KRT18P57, SLC5A3, NLRP7, PCDH18, RUNX3, EPHA5, SLC10A5P1, RPS29P20, ZNF284, H2AC7, SLC10A1, AGRP, PRICKLE2, TAS2R3, ANKLE1, TMEM132E, LACC1, RASSF4, PABPC1P7, NUP210L, RTEL1P1, PDC, NAP1L3, SEC13P1,
CCR12P, SUGT1P2, ZAP70, RNF125, NEXMIF, SEC14L1P1, GIMAP2, YWHAZ, ZDHHC4P1, BCL11B, GPR151, STX11, TTYH2, TRBV9, NAA50, TYRO3P, OGN, CEP57, RXFP4, TCEA1, PMCH, SLC25A20, RASL11B, ZNF324B, IGFBPL1,
RPS5P2, ZNF66, TRGV4, SRSF10P1, BEND4, KRT18P31, RASSF5, NBPF2P, VWFP1, MDFIC, RPS12P27, ZNF540, CHD7, MAGEA2, DYNC2H1, SMG1P5, IL12A, GRK6, CRIPTOP6, SP140, ESR2, CYCSP10, HOOK3, ENDOU, SDHCP3,
HTR5BP, PAIP1P1, RASA2, MOG, TCP11, ZNF750, NCF2, TAF9BP1, ZIK1, RAMP1, RPL21P10, SELENOT, SLFNL1, KHDC3L, AMZ1, TLL1, TMEM151B, ZNF257, TPRKBP2, OLIG2, SFMBT2, BNIP3P10, TOX2, IGHE, FAM197Y8,
H2BC17, IMPDH2, GNL3, GPR27, GRID2, SHISAL2A, LIPE, ZNF101P2, CEP164P1, TIMM21, ATP8A2P2, CD79B, TRAT1, SKIC2, PIK3R5, TSHR, ARHGAP4, TMPRSS12, ATP2C1, CEP192, VN1R84P, ZNF451, H2AC14, SLC25A14P1, RGS16,
KLRF1, NUDT19P4, PIP5K1P1, POLR1F, TBC1D3P5, MRPS10P1, CBY2, CLVS2, H2BC10, H2AC21, LRRCC1, DNAJC21, F2RL3, HLA-DMA, H3C13, LSP1, FADS6, TIFA, GPR171, ADCY10P1, DENND2C, ATP6V1G1P4, ADAMTS7P4, GLB1L2, ANKEF1,
OLIG1, METTL15P3, FAM111B, MLC1, IKZF2, RANBP3L, IL12RB2, IGLV3-1, RPL17P3, NCR2, CDRT15, RAB43P1, SLC43A1, NBPF6, TOPBP1, WHRN, RRN3P2, DDX6P2, LEF1, RPL23AP70, PCDH20, CEP97, THAP12, HMX2, L3MBTL2,
LILRP2, HSPA6, MTND4LP13, TMPRSS11A, DENND4A, SLC9B1, SH2D1B, TPP2, CYTH4, RYKP1, TKTL1, ZNF880, NFKB1, SLC52A1, SYT10, ELAC2, HNRNPA1P70, SMCHD1, PGA3, GPR179, ATP8A2P1, KLHL8, POU5F1P5, PTEN, CICP16,
RBMS2P1, NUP155, AACSP1, TYW2, KCNK5, OR7E55P, PMS2P2, SLC35F4, RPS20P4, HIGD1C, DUX4L32, ARF1P2, BNIP3P39, CLSPN, BMP7, PLSCR2, COL6A2, VSTM5, CNDP2, AK4P5, MLIP, METTL21AP1, NDUFA3P2, CYCSP2, KCTD9P1,
LRRC3C, MTO1, H2AC13, COX6CP1, SNRPGP4, RPL30P2, GLB1L3, MED30, TMCC3, PYCARD, DTHD1, DPYD, CD38, PKD1L3, ENPP2, ZNF765, EIF4BP5, CD53, PHKG1P2, CNOT1, AFG2A, SETP10, RPL10AP1, SCRG1, EIF3CL,
RTTN, RPL23AP50, FAM182B, H3C6, HSPA8P4, SLIT1, KRT8P29, TERT, SHCBP1, PDLIM1P4, SNX16, DPRXP5, TXNDC5, TYW3, TSSK1B, ZNF256, IQCF3, GGH, GPX7, CARNS1, APELA, SLCO5A1, SLITRK5, ITGA4, DPRXP1,
ITGA8, CDK6, PTCH2, PRDX3P1, FUNDC2P4, PHF20L1, BNIP3P17, HCRTR1, CRYBA4, PCDH15, UBE2QL1, PAGE5, ZNF98, MRPL57P8, RPL18AP7, RCBTB2, CHRNA6, STEAP1B, AXDND1, IDI2, POU2AF3, MICU3, MAP3K14, SF3A3P1, CFHR1,
ZNF763, ADGRE1, COL6A6, RRM2, TEFM, PHACTR2P1, H2BC7, CTLA4, RAD21, PYDC1, S1PR1, ROCK1, GGT1, DEF6, RPEP3, HLA-V, ANKRD30B, SDC2, ERAP2, DDX18P1, SCG5, RPA2P3, ENO1P2, CARMIL2, ITGB8,
IL10RA, FOXK1, DIPK2A, H2AC4, OR5B12, OR12D3, PLN, LIPM, SMG1P3, ZNF222, HERC2P10, BPIFA3, WNT11, SLC38A5, EVC2, PP2D1, DPF3, S100A8, NALF2, RPL23AP64, ATP13A3, MMRN1, KIF15, CPOX, PDE4DIPP1,
LEKR1, BHLHE41, PMS2P6, SCX, DPRXP3, LRRC58, ADCK5, OCSTAMP, RPS6P8, HARBI1, BDH1, SNRPFP4, CD320, FBXO45, RBM11, DPPA3P1, TIGD7, EAF2, TBX21, UBA52P8, REST, FDPSP7, PPIEL, GINS4, PPFIA2,
CDH17, SCN3A, OR52I1, FREM3, EVI2A, LHB, ZHX1, HEATR9, ABCA5, ATAD5, MEF2C, HTR2A, ZNF709, COX20P2, ATP5PBP1, SUMO2P8, ICE1, H4C1, HLA-DOA, MCM5, RPS15AP10, PSMB10, RPL26P9, HNRNPA1P29, NFATC2,
IGF1, ECM1P2, SPECC1L-ADORA2A, RNF213, HLA-DPA1, ACSBG2, PEX16, EIF5AP3, KCNJ2, SRP68P3, H3C1, BMS1P22, NBEAP1, FBXL22, WIPF1, TEX12, ARL6IP5, MPPED2, FAM106A, LY96, POM121L6P, CDON, ZBTB12BP, CSH2, CPLANE2,
PHB1P12, FMNL1, FDPSP2, ANKRD12, FAM91A1, GDAP2, H2BC15, GLYATL3, JAKMIP1, GLYAT, BANK1, FAM218A, CSF2RB, HIF1AP1, ATP8B2, TMEM161BP1, EEF1E1P1, ZNF267, NANOGP2, ZNF527, HGF, STAT1, ASIC5, IL2RG, PDIK1L,
NDUFV2, GJB6, E2F2, ZNF681, RPL39P26, CDKN2C, IMPDH1P11, ELL2, NPHS2, TMEM190, LIPI, SAMSN1, ANKUB1, NCAPD3, HLA-A, HIGD1AP14, RPL39P6, GHRL, SLC17A9, ZNF813, PLEKHG4, SEMA3G, PGAM1P4, TONSL, EPSTI1,
XKR6, DPEP3, SMARCA5, VENTXP6, FXNP2, THAP1, OR13D1, TOR1AIP2, CYTIP, GRIA4, MGAT4EP, EFCAB3, FRYL, CCDC179, PPAT, SEPTIN7P9, RPL31P60, BOLA1, FTH1P25, ELMO1, KHDRBS3, AKR1D1P1, DCK, GAPDHP62, LAYN,
HMGN2P38, LRFN1, FAM185BP, BNIP3P25, IL4I1, SEPTIN7P6, METTL4, PDS5A, ZBTB32, ZSWIM5P1, GPR55, CHRNB2, AADACL3, HERC5, YRDCP2, CSDE1, HTATSF1P2, PLAG1, NDUFA3P1, WDR38, TTF2, RPSAP38, RPUSD4, TMEM81, ITGB2,
MMP16, FTH1P24, CLCP1, METTL18, PTDSS1, H2BC9, VCPIP1, TAFA2, ZNF28, GAPDHP42, MORC1, MNX1, PA2G4P4, RPL35P3, ANKRD46, CXCR6, ATP6V0E1P3, HLA-DQB2, SLC25A24P1, CDC27P1, DAPP1, CDCA7L, ST8SIA2, TCL1A, ZNF90P1,
ABHD3, MED13, GAN, KLHL21, RPA3, CIITA, SLITRK4, IGHG4, RPSAP16, LCP1, ITPRIPL1, EPHA6, EXOG, DUTP6, C3AR1, CBX3P3, MEX3C, PRDM5, PRR14L, GABRR2, ZNF624, IFNA20P, NDUFB4P10, CD74, GPR132,
IL16, TNFRSF1B, UHMK1, DENND3, RPL17P26, SLCO4C1, RPL7P49, DDO, NLGN4X, HMGN1P12, H2AC19, FCF1P2, RPL29P11, E2F8, ORC1, SAMD12, HSPE1P11, TERF1P5, SAPCD2P3, MDS2, ADAM22, BACH2, LRIT3, UAP1, APOBEC3G,
TTN, TFIP11, ST14, RNF138, RPS26P52, TUT7, VIRMA, CCDC141, TRGV5, CEP350, CDV3, IQGAP2, TPT1P10, ZNF519, TIGD4, KLF13, MTND5P15, HNF1B, ZNF34, ICAM2, MED28P7, MANEA, PRDM8, PATE4, EHMT2,
CCNB1IP1P1, ARSF, FOXO3B, RUNX2, DEPTOR, H3C12, CCNB2P1, RTP3, CELF2, GABRB2, SLC2A3P4, CASP10, CEP76, AKR7A2P1, ODC1, PIK3CG, H2BC4, CCDC134, HTR5A, EEF1B2P1, RNGTTP1, ESCO1, MYBL1, RHOXF1P1, COX6B1P5,
SCNN1B, EIF4A2P2, CCDC152, SAMD9, RELL1, H2BC11, ATP6V0CP1, LPIN1, PTPN22, CIP2A, HSPA8, RPS3AP3, RSPH9, AP1B1P1, PPP1R27, PDE4B, RPL23AP52, TRIM48, TRIM61, SMCO3, POTEB3, KLRC1, RAB37, THEMIS2, SLC35E4,
ELAVL2, DPY19L2P3, MANSC4, CMTM1, CASQ2, TSSK5P, OMD, BCL2L10, CHRM3, ZNF250, HLA-DMB, BNIP3P40, CASP1, ADGB, SEC16B, NTN3, DUX4L26, MOB3A, ATP10D, TRBV7-3, RPSAP33, RPL32P1, C1QBPP2, PSMA6P2, PRSS53,
RPL31P52, AMD1P3, PROK2, KCNAB1, ATP5PDP4, BCAS2P2, DOC2B, LCP2, PLAC8L1, DERL3, UBE2J1, N4BP2L1, IMMP1LP1, RGS21, H3C4, SHMT1P1, CCDC144NL, NDUFA5P2, CRACR2A, CXXC4, GPAT2, H2BC16P, CDHR1, H4C3, CTHRC1,
RGS18, RPL12P49, RTP4, RARS1P1, PABPC1, GIMD1, RASA4CP, RNF152P1, GRAP, PGAP4, CASP12, BTN2A2, EFR3A, LSM1, SAMD13, RPL12P44, RPS3AP34, LIN54, TPM3P7, H4C13, CNTF, ADGRG5, SLC37A2, PRDM13, ARHGAP19-SLIT1,
GSPT2, RPL23AP33, IGLVIVOR22-2, TOR3A, IFNAR2, ZNRF2P2, SPTY2D1, MRPL42P6, H2BC12L, MTATP6P29, SPATA31B1P, KAT6A, RPS20, PRDX3P2, NR3C2, KCNH5, PDCL3P6, HVCN1, CUL5, MRPL37P1, RNF133, NUDCD1, CELA3B, PTCHD3P2, ZNF699,
DDX39BP1, TNFRSF13B, VPS26BP1, METTL16, NCAPG, CD96, KRT18P18, FAM197Y6, DAP3P1, RANP3, FOXO3, TMEM255A, RPL7, ZNF17, CNTNAP1, PM20D2, RPS23P6, RPL7L1P10, ALDOB, H4C8, OR7E23P, TMX4, DUX4L50, CD8B, DMRTA1,
EPHA3, DHFRP1, WAS, UNC5C, COX7CP1, ERVFRD-1, DDX10P2, NOD2, TENT5C, CYCSP40, OR7E22P, CD200R1, KRT8P34, PRDM1, SMC1B, OTOA, ZNF804A, DGKH, RORB, KCNA3, SOWAHD, PLPBP, KIF21B, ZNF354B, KAT2B,
THAP5P1, RPN1, RAD51D, ST3GAL1P1, ADGRF3, SRMP2, RIOK3, AMBN, KCTD20, UBBP5, VDAC2P3, FBXO40, PDHA1P1, PPP2R1B, PPEF2, RPL9P30, H4C2, SACK1A, CAB39P1, CRYBA1, GFM1, CATSPERQ, COX6C, LRRC63, ECM2,
SMG1P6, AIG1P1, PRPF3, H3C3, PIAS2, SLC25A32, IFIT1P1, RCSD1, SEC11C, PDILT, TRIM46, SH2D2A, KLF4P1, CGAS, BMP8B, CASP8AP2, CARD16, RAB33A, LY75-CD302, CCR5, GUCA1C, H1-2, SVIP, UBE2V2P4, GAPDHP39,
NDNF, UBE2CP3, BPNT2, UBA52P5, NAP1L5, MBOAT1, RAD51AP2, ARGFXP2, CDC42SE2, SNX18, AGTR1, ST6GALNAC4P1, SV2C, HPDL, PKMP3, TCAF2, RGS17P1, MRPL53P1, SLA, SYNDIG1, DCD, H2BC14, BFSP2, GRIK4, POLR3G,
CLDND1, CABP5, RPL31P58, HLA-DRB4, GIMAP8, ACAD8, MZT1P1, POMK, OTULINL, RHOXF1P2, LRRC19, H1-12P, RPL39P36, TXNP6, ADORA2A, JTBP1, SYCP1, C1DP5, CCL3L3, OR5C1, AP4B1, OOEP, HLA-K, CLEC9A, RPL34P21,
TRPM8, APOL6, DGAT2, SNAP23P1, CYCSP11, VOPP1, PDZPH1P, DDX53, H3C10, SMIM35, ISL1, XBP1P1, LY6G5C, NRAS, SAMD11P1, UBE2V2, CCP110, BLACE, PLEKHA2, EIF2S2P5, COX6CP17, G0S2, CD28, HTR3B, CDC25A,
ATP5MC1P4, UBE2FP3, RPL23AP51, NAP1L2, PTGER4, ANKRD62P1, PIM2, API5, HMGB3P21, LAGE3P1, PLA2G2D, PCNPP5, TTI2, PPIAP2, UBE2D3P2, DUXAP5, GGT2P, CCNI2, ZBTB38, FCMR, H4C14, BNIP3P38, LRRIQ3, KRT8P46, WFDC11,
IAPP, ERI1, ZNF887P, TPMTP2, LARP1P1, H2AZP6, CD2, SNRPGP14, RORA, GPR19, ZNF441, KLRF2, SP7, PEX5L, ZNF805, PPM1K, ODCP, STK32B, CD3E, SNAI2, TOMM20P3, COL19A1, PGAM1P11, NEUROG2, CKLF-CMTM1,
ARHGAP45, KHDRBS2, RPS2P41, KCNAB2, ZNF132, TRGV1, IGHG1, FDPSP3, NEU1, SNRPGP5, ELK2AP, PLCL2, MTCO1P8, ANKRD20A18P, DDX6, LOC102724560, ETV7, ZNF573, MBNL1, HSPA8P19, P2RX7, IMPA1, LENG9, MMP13, ABCA17P,
WDR74, WDR3, HSFY1, OR5B21, ARHGAP30, TRIM60P14, CDH9, GALNT17, RASSF2, ELOCP19, THUMPD3P1, SUB1, SETBP1, KRT18P63, YPEL5P2, DYNLT5, NFKB2, IGKV3OR2-268, CKAP5, POLB, GNAI2P1, CELSR1, IL19, CD300LD, ARAP2,
DUXAP8, PPP1R16B, ZYG11A, SETP12, CALN1, HCG4B, DDX43, ZNF737, CRISP3, BTF3L4P1, SOX10, CAP2P1, JAK3, BTG4, TIPARP, SLC25A6P3, TUBB4BP2, C1orf74, LUZP6, LETM1, PGAM1P10, DOCK2, CLEC17A, ANKRD13C, ATP5MC2P3,
RBM15, SLAIN1, ATP6V0E1P2, EIF1P4, POU2AF1, CDC42P4, RPL21P121, ADA, TCF4, ORAI2, KISS1R, ATP6V0E1P1, RPL23AP92, MC5R, PRPF8, PAOX, CRIPTOP5, FAM197Y9, OR4A49P, GPR52
